Organism: Homo sapiens
Source: ChEA3 tissue library, circulatory
Content: genes co-expressed with the factor in samples of this tissue

Co-expressed genes (300):
GASK1B, CFI, ENTPD1, TAFA4, OLFML2B, EBF2, MARF1, IPO8, EXOC6, RP11-386I14.2, ARPIN, HERC2P9, TUBGCP3, FOXO1, CHRDL1, GIMAP4, DACH1, ADGRF5, PLPPR4, MRTFB, SNCAIP, FLT4, ACE, TMEM88, MAP2K6,
CYP26A1, RGS7BP, RP11-93K22.1, PUM2, RCBTB2, MAGI1, MARCHF8, OFD1P12Y, OLFML1, RNF144A, NIPAL2, BCL2L10, AP000351.1, GIMAP8, CCDC178, ALDH7A1P4, ALDH1A1, MIPEPP2, GGT5, USP51, SNED1, ERMP1, AFF1, MANSC1, SERPINB12,
RELN, ABCC2, ARHGAP28, RABGAP1, SH3D19, SMAD1, TBC1D4, PPP2R5A, YLPM1, CLEC14A, CTDSP2, TPMTP1, MYO5C, DAAM2, CTDSPL, GIT2, RP11-575C1.1, SLC30A3, MBNL1, KLRG1, PDPR, GPC5, BCL2L11, SLC25A30, RALB,
BMP4, FAM162B, C2CD5, POGLUT3, TMT1A, KRTAP21-1, ARF4P3, SALL4P7, EIF4A1P2, MCTP1, LPAR6, EFCAB14, LBR, AC073850.6, SPNS2, PPIAP13, CD34, AGMO, TPT1P6, OLFM2, GSTA4, MED12, RHAG, TJP1, LHX6,
RP11-248C1.3, ABLIM1, HMGN2P15, VASH1, ARHGAP17, DOCK9, CRYBG1, ZNF664, CAV1, MMRN1, RCBTB1, VWF, RPS3AP41, RP11-371A22.1, TGFBR2, RP3-352A20.1, DRC11, RP11-736I10.2, OTC, RLN2, CALHM4, RP11-281O15.5, GPS2P1, ANKS1A, EPB41,
ZNF608, HMGN2P47, LRRC32, FLVCR2, RIMKLB, RP11-672L10.5, OR2AF1P, EIF4EBP2, MEGF9, NUS1P3, SRSF8, SPIN4, POGZ, CASD1, NPM1P30, CCNG2, GMPR, PCMTD2, CAVIN2, TNS2, HMGB1, RBMXP2, SMARCA2, SEPTIN2, MIX23P1,
SNX1, YPEL2, TBCAP1, GIMAP1, SP1, HMGCS1, LMO2, H3P38, SLC25A24P2, MEF2C, RP11-79L9.2, GS1-309P15.4, SRP9, RPL23AP68, RP11-798K23.5, ADORA3, ELK4, ASB9, GIMAP1-GIMAP5, MTUS1, TACC1, RP11-220H4.6, LRCH1, AR, RP11-252I13.1,
CTD-2571E19.3, CD109, ASH2L, YTHDC2, ELAPOR2, ACSS1, FSTL5, ARHGEF7, HERC2P2, HNRNPA3, VWFP1, ABCC12, IL3RA, RP11-693N9.2, TFPI, XPO6P1, PPIAP11, TMEM235, SERTAD4, TMCC3, RP11-609L23.2, LRRC37A16P, PHKB, RP11-1348G14.7, TCN2,
GOLGA8S, SPTSSB, FAT4, PCLAF, NPR1, ATF7, AC098826.4, KB-1027C11.4, PRUNE2, AP002414.1, BEX4, GRB10, HMGCR, MTND5P11, OR2B8, CSGALNACT1, EEF1B2P5, SPTLC2, RP11-548B3.3, ERG, PRXL2A, F2RL2, RP11-568K15.1, NBPF4, MARK2P13,
RP11-420O16.2, CTNND1, ACTG1P22, TRAV8-5, SCUBE3, RP4-545C24.5, PDE1A, FAM89A, DCAF12L1, KIAA1671, CASP10, FOLH1B, RP11-512F24.1, NID1, ENPP2, IPO9, TPD52, HP1BP3, GJC3, NNT, HMGN3, SCARA3, PALMD, FDFT1, NAALAD2,
RPL7L1P4, RP11-424C20.2, SIRPAP1, CD36, ANKRD20A7P, F2R, MAPK14, ARL9, RAB6C, LRRC4, RHOB, CEP68, RP6-159A1.2, S1PR4, SNCA, DPH3P1, CLEC3B, ANP32A, HNRNPA3P13, RP3-510O8.3, ATOSA, TCF4, CYRIA, MAN1C1, HNRNPA3P12,
KDM4E, DNAJB4, RP5-877J2.1, ELMO1, APH1B, FCHO2, YWHAZP7, CCL14, AQP1, BLMH, CDK19, MYO7A, LTA4H, TLL1, NOD1, EP300, MTND4P26, IREB2, RCHY1, GIMAP5, CLCN1, TRAPPC13P1, MLLT10, SPRY3, SCGB3A1

Transcription factor: MEOX2 (mesenchyme homeobox 2)
